SCAMP1 (Homo sapiens): relations recorded in curated interaction databases

SCAMP1 interacts with ABCG2 (BioGRID) [PMID 33961781]; ACE2 (BioGRID) [PMID 34709727]; ANKFY1 (BioGRID) [PMID 34079125]; AP2B1 (BioGRID) [PMID 34079125]; APEX1 (BioGRID) [PMID 35271311]; ARF3 (BioGRID) [PMID 35844135]; ARF4 (BioGRID) [PMID 35844135]; ARF5 (BioGRID) [PMID 35844135]; ARF6 (BioGRID) [PMID 34079125, 35844135]; ARFIP1 (IntAct/BioGRID) [PMID 32296183]; ARFIP2 (IntAct/BioGRID) [PMID 32296183]; ARL1 (BioGRID) [PMID 35844135]; ARL11 (BioGRID) [PMID 35844135]; ARL14 (BioGRID) [PMID 35844135]; ARL15 (BioGRID) [PMID 35844135]; ARL4C (BioGRID) [PMID 35844135]; ARL5A (BioGRID) [PMID 35844135]; ARL5B (BioGRID) [PMID 35844135]; ARL8A (BioGRID) [PMID 35844135]; ARL8B (BioGRID) [PMID 35844135]; ATG12 (BioGRID) [PMID 34079125]; ATG16L1 (BioGRID) [PMID 37689310]; ATG9A (BioGRID) [PMID 34369648]; B3GAT1 (BioGRID) [PMID 34079125]; BSCL2 (BioGRID) [PMID 33961781].
SCAMP1 interacts with C11orf52 (BioGRID) [PMID 34079125]; CASP6 (IntAct) [PMID 32814053]; CAV1 (BioGRID) [PMID 34079125]; CCNF (BioGRID) [PMID 33729478]; CD27 (IntAct/BioGRID) [PMID 26186194, 28514442, 33961781]; CD70 (IntAct/BioGRID) [PMID 28514442, 33961781]; CDC42 (BioGRID) [PMID 31871319]; CFTR (IntAct) [PMID 35156780, 36012204]; CLCN3 (BioGRID) [PMID 35271311]; CSPG5 (BioGRID) [PMID 33961781]; CXADR (BioGRID) [PMID 34079125]; CXCL16 (BioGRID) [PMID 33961781]; DENND6A (BioGRID) [PMID 34079125]; DIRAS3 (BioGRID) [PMID 34079125]; DLK1 (IntAct/BioGRID) [PMID 26186194, 28514442, 33961781]; DNAJB6 (BioGRID) [PMID 33961781]; DNAJC13 (IntAct/BioGRID) [PMID 28514442, 33961781]; DNAJC5 (IntAct/BioGRID) [PMID 29997244, 33957083]; DNAJC5B (BioGRID) [PMID 33957083]; DYNC1LI2 (BioGRID) [PMID 28718761]; EBAG9 (BioGRID) [PMID 34079125]; EGFR (HPRD) [PMID 9658162]; ELAVL1 (BioGRID) [PMID 19322201]; ELOVL5 (BioGRID) [PMID 34079125]; EMD (BioGRID) [PMID 35271311].
SCAMP1 interacts with ENPP6 (IntAct/BioGRID) [PMID 26186194, 28514442, 33961781]; EPHB2 (IntAct/BioGRID) [PMID 35384245]; EPS15 (BioGRID) [PMID 10777571]; ERGIC1 (BioGRID) [PMID 34079125]; FHIP1A (IntAct) [PMID 34882091]; FHIP1B (IntAct) [PMID 34882091]; FHIP2A (IntAct) [PMID 34882091]; FLOT1 (BioGRID) [PMID 34079125]; GAD2 (IntAct/BioGRID) [PMID 32296183]; GAK (BioGRID) [PMID 33957083]; GJA1 (BioGRID) [PMID 34079125]; GJD3 (BioGRID) [PMID 34079125]; GNB1 (BioGRID) [PMID 35271311]; GOLGA1 (BioGRID) [PMID 34079125]; HAX1 (IntAct/BioGRID) [PMID 26186194, 28514442]; HRAS (IntAct/BioGRID) [PMID 30194290, 30639242]; HSD17B11 (BioGRID) [PMID 34079125]; HSD3B7 (BioGRID) [PMID 34079125]; IFITM1 (BioGRID) [PMID 34709727]; IFITM3 (BioGRID) [PMID 34709727]; ITSN1 (BioGRID/HPRD) [PMID 10777571]; KCNK3 (IntAct) [PMID 36012204]; KIR2DL4 (BioGRID) [PMID 33961781]; KRAS (IntAct/BioGRID) [PMID 30194290, 30639242, 34079125]; KRTAP13-1 (BioGRID) [PMID 25416956].
SCAMP1 interacts with LAMP1 (IntAct/BioGRID) [PMID 29568061, 34079125]; LAMP2 (IntAct/BioGRID) [PMID 32814053, 34079125]; LAMP3 (BioGRID) [PMID 34079125]; LAMTOR1 (BioGRID) [PMID 34079125]; LMAN1 (BioGRID) [PMID 34079125]; LYN (BioGRID) [PMID 34079125]; LYPD3 (IntAct/BioGRID) [PMID 26186194, 28514442, 33961781]; MAPRE1 (BioGRID) [PMID 35271311]; MAPT (IntAct) [PMID 35063084]; MARCKS (BioGRID) [PMID 34079125]; MICA (IntAct/BioGRID) [PMID 26186194, 28514442, 33961781]; MOB2 (BioGRID) [PMID 37536630]; MOV10 (BioGRID) [PMID 22658674]; MTERF3 (IntAct/BioGRID) [PMID 32296183]; NCAPD3 (IntAct) [PMID 29028794]; NDRG4 (IntAct/BioGRID) [PMID 32296183]; NPC1 (BioGRID) [PMID 33144569]; NRAS (IntAct/BioGRID) [PMID 30194290, 30639242]; NSF (BioGRID) [PMID 35271311]; NT5E (IntAct/BioGRID) [PMID 26186194, 28514442, 33961781]; NTRK3 (IntAct/BioGRID) [PMID 35384245]; NXF1 (BioGRID) [PMID 22658674]; OCLN (BioGRID) [PMID 34079125]; PANX1 (BioGRID) [PMID 34079125]; PBX3 (IntAct/BioGRID) [PMID 32296183].
SCAMP1 interacts with PCK1 (BioGRID) [PMID 33961781]; PCYT1A (IntAct/BioGRID) [PMID 32296183]; PIP4P1 (BioGRID) [PMID 35271311]; PPM1H (IntAct/BioGRID) [PMID 27880917]; PRNP (IntAct/BioGRID) [PMID 29791485]; PRPF40A (IntAct) [PMID 32814053]; PTPN9 (IntAct/BioGRID) [PMID 32296183]; RAB11A (IntAct/BioGRID) [PMID 29568061, 34079125, 35271311, 37232246]; RAB11B (BioGRID) [PMID 35271311]; RAB14 (BioGRID) [PMID 35271311]; RAB1A (BioGRID) [PMID 35271311]; RAB1B (BioGRID) [PMID 35271311]; RAB21 (BioGRID) [PMID 35271311]; RAB25 (BioGRID) [PMID 37232246]; RAB2A (BioGRID) [PMID 34079125, 35271311]; RAB35 (BioGRID) [PMID 34079125]; RAB3B (BioGRID) [PMID 34079125]; RAB4A (BioGRID) [PMID 34079125, 37232246]; RAB5A (BioGRID) [PMID 34079125, 35271311]; RAB5B (BioGRID) [PMID 35271311]; RAB5C (BioGRID) [PMID 34079125, 35271311]; RAB7A (BioGRID) [PMID 34432599]; RAB9A (IntAct/BioGRID) [PMID 29568061, 34079125]; RAC1 (BioGRID) [PMID 31871319]; RAC2 (BioGRID) [PMID 31871319].
SCAMP1 interacts with RAC3 (BioGRID) [PMID 31871319]; REEP5 (IntAct/BioGRID) [PMID 28514442, 33961781]; RFFL (BioGRID) [PMID 30659120]; RHOA (BioGRID) [PMID 31871319]; RHOB (BioGRID) [PMID 31871319, 34079125]; RHOC (BioGRID) [PMID 31871319]; RHOD (BioGRID) [PMID 31871319]; RHOG (BioGRID) [PMID 31871319]; RHOH (BioGRID) [PMID 31871319]; RHOJ (BioGRID) [PMID 31871319]; RNF4 (BioGRID) [PMID 29180619]; RPS11 (BioGRID) [PMID 35271311]; RTN4 (IntAct/BioGRID) [PMID 26186194, 28514442, 33961781]; SAR1A (BioGRID) [PMID 35844135]; SAR1B (BioGRID) [PMID 35844135]; SCAMP2 (BioGRID/HPRD) [PMID 9224770, 35271311]; SCAMP3 (BioGRID/HPRD) [PMID 9224770, 35271311]; SH3GLB1 (IntAct) [PMID 32814053]; SHISAL1 (BioGRID) [PMID 33961781]; SLC9A7 (IntAct/HPRD) [PMID 15840657]; SNAP23 (BioGRID/HPRD) [PMID 12124380]; SNAP25 (BioGRID) [PMID 10777571]; SOCS6 (BioGRID) [PMID 28883622]; SPG21 (IntAct/BioGRID) [PMID 32296183]; STX12 (BioGRID) [PMID 35271311].
SCAMP1 interacts with STX4 (BioGRID) [PMID 34079125]; STX6 (BioGRID) [PMID 34079125]; STX7 (BioGRID) [PMID 34079125, 35271311]; STYK1 (IntAct/BioGRID) [PMID 35384245]; SYNRG (BioGRID/HPRD) [PMID 10777571]; TASOR2 (IntAct/BioGRID) [PMID 25416956]; TBRG4 (IntAct/BioGRID) [PMID 32296183]; TFRC (BioGRID) [PMID 34709727, 35271311]; TGOLN2 (IntAct/BioGRID) [PMID 29568061]; THAP4 (IntAct/BioGRID) [PMID 32296183]; TMEM17 (IntAct/BioGRID) [PMID 26638075]; TMEM179B (BioGRID) [PMID 33961781]; TMEM216 (IntAct/BioGRID) [PMID 26638075]; TMT1A (BioGRID) [PMID 34079125]; TNFRSF10B (IntAct/BioGRID) [PMID 26186194, 28514442, 33961781]; TNFRSF10C (BioGRID) [PMID 33961781]; TP53 (IntAct/BioGRID/HPRD) [PMID 16713569]; TRIM67 (BioGRID) [PMID 36215168]; TSPAN15 (BioGRID) [PMID 33961781]; TTC19 (IntAct/BioGRID) [PMID 28514442]; TTPA (IntAct/BioGRID) [PMID 32296183]; UBE3A (IntAct/BioGRID/HPRD) [PMID 16713569]; USP11 (BioGRID) [PMID 36490346]; VAMP3 (BioGRID) [PMID 35271311]; VAMP7 (BioGRID) [PMID 35271311].
SCAMP1 interacts with VAMP8 (BioGRID) [PMID 35271311]; WDFY1 (BioGRID) [PMID 35271311]; ZFPL1 (BioGRID) [PMID 34079125]; ZMIZ2 (IntAct/BioGRID) [PMID 25416956].
SCAMP1 is in a complex with SCAMP2 (CORUM) [PMID 9224770]; SCAMP3 (CORUM) [PMID 9224770].